Gene list: Colorectal cancer metastatic
Species: Homo sapiens
Database: Enrichr library DisGeNET
Set type: genes associated with a disease
Resource: https://www.disgenet.org

Genes (207):
GSTM1 HPGDS MIR664A PPP1R15A MAPK1 LNPEP CD44 NRG1 OGA DEK HIC1 DUSP4 UGT1A7 CYP3A4 PGF IL17A HSP90B1 YAP1 NRP1 RRM1 CLCA1 EGF THAS KDR VIL1
TOP2A TOP1 AKT1 CCL4 CDH1 THBS1 PIK3CG ERBB3 PIK3CA TFAP2E GUCY2C AURKB CXCL8 NTRK1 MMP9 CDX2 ERCC1 MSH3 PIK3CB EEF1A2 MRC1 SLCO1B1 HACD1 HPP1 ABCG2
RET TP53BP1 STAT3 EREG GSTT1 NELL1 IGF1R THY1 PIK3R3 ZHX2 CYP3A5 CEACAM3 MAPK8IP2 PTGS2 SMAD4 IFNA13 PROM1 RASA4 MYOM2 MGAT4A PRKD1 VEGFA ANGPT1 CXCR2 SORBS1
ERCC2 TM7SF2 CA9 NOTCH1 BID IKZF3 GSTM2 TYMP NOS3 GEM CES2 MAP2K7 PTPA ANXA5 KRT20 NT5E MYO5A LIAT1 DUSP1 SEMA3B EGFL7 UGT1A1 TNF CCL4L2 THBS2
CCND1 SLC22A2 SPINT1 DHDDS GSTP1 BTC SLC19A1 UMPS MIR145 TPI1 UGT1A BCL2 MIR143 PTEN CLDN1 MIR126 DPYD UGT2B7 PTPRC CYP2B6 MIRLET7B FOXP3 ANXA11 HGF PHLDA1
ERBB4 CAP1 IGF1 SMUG1 TLR7 IRS2 XRCC1 EGR1 FCGR2A BAX BRD4 ABCC5 LINC01194 KRT19 CEACAM5 HBEGF TP53 ADGRE4P FUT6 BRAF MTHFR CCDC6 PSG2 MIR345 SLC2A1
MSI1 TIMP1 SHMT1 HSP90AA1 MIR26B RAF1 EPHB2 TNFRSF10B EZH2 FLT1 ADAM17 LIG4 TGFA GTF2H5 TRIT1 CLDN7 UGT1A9 TYMS AURKA AREG ST14 FDXR ANGPT2 MIR31 VPS51
KARS1 CCL4L1 ERBB2 MYH11 SERPINB6 MIR625 TLR9 DICER1 KIR3DL1 NRAS MGMT HIF1A SEMA6A FCGR3A NOS2 PIK3CD MET MIR199B CTAA1 KRAS KIR3DL2 CEACAM7 CHPT1 IFNA1 NCAM1
BRD8 INSR POU2F2 LMNA EGFR ANXA4 MIR650
